Organism: Drosophila melanogaster
Source: Gene Ontology annotations
Aspect: molecular function
Evidence codes: IMP mutant phenotype

Genes annotated directly (1):
- Ir76b: enables, IMP PMID:23766326

GO term: ionotropic salty taste receptor activity
Enables the transmembrane transfer of an ion by a channel that opens when a soluble salty compound has been bound by the channel complex or one of its constituent parts.
Identifier: GO:0033039
Parent terms: is a ionotropic taste receptor activity
